# TICAGRELOR

Organism: Homo sapiens
Source: DGIdb

Targets (8):
- SVEP1 (sushi, von Willebrand factor type A, EGF and pentraxin domain containing 1): PharmGKB
- CYP4F2 (cytochrome P450 family 4 subfamily F member 2): PharmGKB
- P2RY12 (purinergic receptor P2Y12): inhibitor, negative modulator; ChEMBL, GuideToPharmacology, PharmGKB, TTD, TdgClinicalTrial
- SLC29A1 (solute carrier family 29 member 1 (Augustine blood group)): inhibitor; GuideToPharmacology
- PEAR1 (platelet endothelial aggregation receptor 1): PharmGKB
- CYP2C19 (cytochrome P450 family 2 subfamily C member 19): FDA
- NUP153 (nucleoporin 153): PharmGKB
- CYP3A43 (cytochrome P450 family 3 subfamily A member 43): PharmGKB
